4-aminobutanoate degradation I
Homo sapiens, Biocyc, Enrichment Map gene sets

Identifier: PWY-6535

Genes (2):
- ABAT (4-aminobutyrate aminotransferase)
- ALDH5A1 (aldehyde dehydrogenase 5 family member A1)
